Gene set: phorbolol myristate acetate
Species: Homo sapiens
Database: Harmonizome dataset CTD Gene-Chemical Interactions
Link: http://ctdbase.org/detail.go?type=chem&acc=C016658
Set type: chemical
Association: gene-chemical associations by manual literature curation
Measurement: association by literature curation

Genes (10):
CASR CEBPB FOS JUN PLCB1 PLCB3 PLCD1 PLCG1 PTGS2 RELA
